# Abnormal circulating thyroid hormone concentration

Organism: Homo sapiens
Source: Human Phenotype Ontology gene annotations

Any deviation from the normal range of the hormones produced by the thyroid gland.

Genes with this phenotype in their diseases (2):
- USP9X (ubiquitin specific peptidase 9 X-linked): X-linked female restricted facial dysmorphism-short stature-choanal atresia-intellectual disability (ORPHA:480880, occasional)
- FOCAD (focadhesin): liver disease, severe congenital (OMIM:619991, 4/14)

Genes in whose patients this phenotype was looked for and not seen (1):
- SCN4A (sodium voltage-gated channel alpha subunit 4): paramyotonia congenita of Von Eulenburg (OMIM:168300, 0/1)

Further genes annotated to more specific terms (40):
- TBL1X (transducin beta like 1 X-linked)
- DUOX2 (dual oxidase 2)
- LHX3 (LIM homeobox 3)
- THRB (thyroid hormone receptor beta)
- LHX4 (LIM homeobox 4)
- OTX2 (orthodenticle homeobox 2)
- TSHR (thyroid stimulating hormone receptor)
- THRA (thyroid hormone receptor alpha)
- TRHR (thyrotropin releasing hormone receptor)
- SECISBP2 (SECIS binding protein 2)
- DUOXA2 (dual oxidase maturation factor 2)
- TRU-TCA1-1 (tRNA-SeC (anticodon TCA) 1-1)
- SLC5A5 (solute carrier family 5 member 5)
- TG (thyroglobulin)
- EEFSEC (eukaryotic elongation factor, selenocysteine-tRNA specific)
- MAGEL2 (MAGE family member L2)
- TSHB (thyroid stimulating hormone subunit beta)
- GLIS3 (GLIS family zinc finger 3)
- PROP1 (PROP paired-like homeobox 1)
- ALB (albumin)
- CPE (carboxypeptidase E)
- OCA2 (OCA2 melanosomal transmembrane protein)
- NDN (necdin, MAGE family member)
- TPO (thyroid peroxidase)
- IYD (iodotyrosine deiodinase)
- ALG8 (ALG8 alpha-1,3-glucosyltransferase)
- DIO1 (iodothyronine deiodinase 1)
- CDK4 (cyclin dependent kinase 4)
- SNRPN (small nuclear ribonucleoprotein polypeptide N)
- MADD (MAP kinase activating death domain)
- SLC16A2 (solute carrier family 16 member 2)
- KCNJ18 (potassium inwardly rectifying channel subfamily J member 18)
- HESX1 (HESX homeobox 1)
- NKX2-5 (NK2 homeobox 5)
- POU1F1 (POU class 1 homeobox 1)
- GLI2 (GLI family zinc finger 2)
- PAX8 (paired box 8)
- ALMS1 (ALMS1 centrosome and basal body associated protein)
- IRS4 (insulin receptor substrate 4)
- FOXE1 (forkhead box E1)

Identifier: HP:0031508
Synonyms: Abnormal thyroid hormone level
Parent terms: is a Abnormality of thyroid physiology; is a Abnormal circulating hormone concentration
Child terms with annotated genes: Abnormal T3/T4 ratio (2); Abnormal circulating reverse T3 concentration (3); Abnormal circulating T4 concentration (26); Abnormal circulating free T3 concentration (11); Abnormal circulating free T4 concentration (16); Elevated circulating rT3/T3 ratio (1)
